Relations of Homo sapiens ZFP92 in curated interaction databases, through Pathway Commons

ZFP92 interacts with CUL3 (BioGRID) [PMID 35563538]; PRKN (BioGRID) [PMID 35256949].